16284748-TableS4
Homo sapiens, Harmonizome dataset GeneSigDB Published Gene Signatures

Study: PMID:16284748
Link: http://genesigdb.org/genesigdb/signaturedetail.jsp?signatureId=16284748-TableS4
Set type: PubMedID
Association: gene-PubMedID associations by PubMedID of publication reporting gene signature
Measurement: association by data aggregation

Genes (52):
ACAA2, AKT2, ATP6V1B2, BHLHE40, CCDC80, CKM, COL3A1, CROT, DECR1, ECH1, ETFDH, FLOT1, FMOD, G0S2, GSTM5, HOPX, HSPA1A, ITM2C, KRT14, LPL, MPZ, MSX2, MT2A, NDUFAF3, NDUFC2,
NREP, PACS1, PEPD, PFKFB1, PPIE, PPM1B, PSME4, RCAN2, RETSAT, RHBDL3, ROM1, RPL22L1, RPL3, S100B, SCARB1, SH2B2, SLC25A20, SLC44A2, SLN, SOD2, SREBF1, THBS4, TOR3A, TPD52L1, TPM1,
UGP2, VAC14
